Gene set: GCGR-related hyperglucagonemia ORPHA:438274
Species: Homo sapiens
Database: Enrichr library Orphanet Augmented 2021
Set type: genes associated with a disease
Resource: http://www.orphadata.org/

Genes (101):
- ABCG8 (ATP binding cassette subfamily G member 8)
- ACOT12 (acyl-CoA thioesterase 12)
- ADH1A (alcohol dehydrogenase 1A (class I), alpha polypeptide)
- AFM (afamin)
- AGXT (alanine--glyoxylate aminotransferase)
- AGXT2 (alanine--glyoxylate aminotransferase 2)
- AHSG (alpha 2-HS glycoprotein)
- ALB (albumin)
- ALDOB (aldolase, fructose-bisphosphate B)
- AMBP (alpha-1-microglobulin/bikunin precursor)
- ANGPTL8 (angiopoietin like 8)
- APCS (amyloid P component, serum)
- APOA5 (apolipoprotein A5)
- APOC3 (apolipoprotein C3)
- APOH (apolipoprotein H)
- BHMT (betaine--homocysteine S-methyltransferase)
- C3P1 (complement 3 precursor pseudogene)
- C8A (complement C8 alpha chain)
- C8B (complement C8 beta chain)
- C9 (complement C9)
- CCND2P1 (cyclin D2 pseudogene 1)
- CFHR2 (complement factor H related 2)
- CFHR4 (complement factor H related 4)
- CFHR5 (complement factor H related 5)
- CPN1 (carboxypeptidase N subunit 1)
- CRP (C-reactive protein)
- CRYAA (crystallin alpha A)
- CYP2C8 (cytochrome P450 family 2 subfamily C member 8)
- DAO (D-amino acid oxidase)
- DPYS (dihydropyrimidinase)
- ENPP7 (ectonucleotide pyrophosphatase/phosphodiesterase 7)
- F11 (coagulation factor XI)
- F13B (coagulation factor XIII B chain)
- F2 (coagulation factor II, thrombin)
- F7 (coagulation factor VII)
- F9 (coagulation factor IX)
- FCN2 (ficolin 2)
- FETUB (fetuin B)
- FGA (fibrinogen alpha chain)
- FGB (fibrinogen beta chain)
- FGG (fibrinogen gamma chain)
- FGL1 (fibrinogen like 1)
- FTCD (formimidoyltransferase cyclodeaminase)
- GC (GC vitamin D binding protein)
- GCGR (glucagon receptor)
- GSTA2 (glutathione S-transferase alpha 2)
- HABP2 (hyaluronan binding protein 2)
- HAO1 (hydroxyacid oxidase 1)
- HAO2 (hydroxyacid oxidase 2)
- HGFAC (HGF activator)
- HPD (4-hydroxyphenylpyruvate dioxygenase)
- HPX (hemopexin)
- INHBC (inhibin subunit beta C)
- ITIH1 (inter-alpha-trypsin inhibitor heavy chain 1)
- KNG1 (kininogen 1)
- LBP (lipopolysaccharide binding protein)
- LPA (lipoprotein(a))
- MAT1A (methionine adenosyltransferase 1A)
- MBL2 (mannose binding lectin 2)
- MTND4P20 (MT-ND4 pseudogene 20)
- NAT8 (N-acetyltransferase 8 (putative))
- NPC1L1 (NPC1 like intracellular cholesterol transporter 1)
- NR0B2 (nuclear receptor subfamily 0 group B member 2)
- NR1H4 (nuclear receptor subfamily 1 group H member 4)
- OIT3 (oncoprotein induced transcript 3)
- OR10J6P (olfactory receptor family 10 subfamily J member 6 pseudogene)
- OTC (ornithine transcarbamylase)
- PAH (phenylalanine hydroxylase)
- PLA2G12B (phospholipase A2 group XIIB)
- PON1 (paraoxonase 1)
- PRAP1 (proline rich acidic protein 1)
- PROC (protein C, inactivator of coagulation factors Va and VIIIa)
- PRODH2 (proline dehydrogenase 2)
- RTP3 (receptor transporter protein 3)
- SAA4 (serum amyloid A4, constitutive)
- SERPINA11 (serpin family A member 11)
- SERPINA4 (serpin family A member 4)
- SERPINA6 (serpin family A member 6)
- SERPINA7 (serpin family A member 7)
- SERPINC1 (serpin family C member 1)
- SERPINF2 (serpin family F member 2)
- SLC17A1 (solute carrier family 17 member 1)
- SLC17A2 (solute carrier family 17 member 2)
- SLC22A7 (solute carrier family 22 member 7)
- SLC25A47 (solute carrier family 25 member 47)
- SLC28A1 (solute carrier family 28 member 1)
- SLC2A2 (solute carrier family 2 member 2)
- SLC39A5 (solute carrier family 39 member 5)
- SLCO1B1 (solute carrier organic anion transporter family member 1B1)
- SMUG1P1 (single-strand-selective monofunctional uracil-DNA glycosylase 1 pseudogene 1)
- TM4SF4 (transmembrane 4 L six family member 4)
- TM4SF5 (transmembrane 4 L six family member 5)
- TMEM82 (transmembrane protein 82)
- TTR (transthyretin)
- UGT1A4 (UDP glucuronosyltransferase family 1 member A4)
- UGT1A9 (UDP glucuronosyltransferase family 1 member A9)
- UGT2B10 (UDP glucuronosyltransferase family 2 member B10)
- UGT2B27P (UDP glucuronosyltransferase family 2 member B27, pseudogene)
- UGT2B4 (UDP glucuronosyltransferase family 2 member B4)
- UROC1 (urocanate hydratase 1)
- VTN (vitronectin)
